Curated Gene Ontology annotations of one organism
Evidence codes: IDA direct assay

lariciresinol reductase activity (molecular function, GO:0010284)
- PLR1 (Bifunctional pinoresinol-lariciresinol reductase): enables, IDA PMID:15949826

pinoresinol reductase activity (molecular function, GO:0010283)
- PLR1: enables, IDA PMID:15949826

(+)-lariciresinol catabolic process (biological process, GO:1902131)
- PLR1: involved in, IDA PMID:15949826

(+)-pinoresinol catabolic process (biological process, GO:1902125)
- PLR1: involved in, IDA PMID:15949826

(-)-lariciresinol biosynthetic process (biological process, GO:1902129)
- PLR1: involved in, IDA PMID:15949826

(-)-secoisolariciresinol biosynthetic process (biological process, GO:1902138)
- PLR1: involved in, IDA PMID:15949826

lignan biosynthetic process (biological process, GO:0009807)
- PLR1: involved in, IDA PMID:15949826

Organism: Linum album
